# ICD10:C61

Organism: Homo sapiens
Source: DISEASES (Jensen lab), knowledge channel; confidence from 1 to 5

Genes annotated directly: confidence 5, MedlinePlus (36):
MXI1 BRCA1 WRN KLF6 MSMB GNMT PTEN LRP2 ZFHX3 MAD1L1 IGF2 MSR1 NBN FGFR4 EPHB2 EP300 ITGA6 WT1 CD82 CDH1 TGFBR1 HOXB13 BRCA2 EHBP1 ELAC2
STAT3 HNF1B CHEK2 MED12 AR SRD5A2 EZH2 FGFR2 PCNT PLXNB1 RNASEL
